# positive regulation of cell migration (GO:0030335)

Organism: Homo sapiens
Source: miEAA, GO Annotations mature

microRNAs (16):
- hsa-miR-29b-3p
- hsa-miR-181b-5p
- hsa-miR-10a-5p
- hsa-miR-29a-3p
- hsa-miR-181d-5p
- hsa-miR-151a-5p
- hsa-miR-181a-5p
- hsa-miR-711
- hsa-miR-21-5p
- hsa-miR-1290
- hsa-miR-519d-3p
- hsa-miR-208a-3p
- hsa-miR-590-5p
- hsa-miR-296-5p
- hsa-miR-182-5p
- hsa-miR-210-3p
